Organism: Homo sapiens
Source: Harmonizome dataset GO Biological Process Annotations
Set type: biological process
Association: gene-biological process associations from curated gene annotations
Measurement: association by literature curation

Genes (4):
- RPRD1B (regulation of nuclear pre-mRNA domain containing 1B)
- RPRD1A (regulation of nuclear pre-mRNA domain containing 1A)
- RPAP2 (RNA polymerase II associated protein 2)
- SSU72 (SSU72 homolog, RNA polymerase II CTD phosphatase)

Set: dephosphorylation of rna polymerase ii c-terminal domain
The process of removing a phosphate group from an amino acid residue in the C-terminal domain of RNA polymerase II. Some dephosphorylation occurs during transcription while some may occur after the enzyme is released from the template in order to prepare it for the beginning of the transcription cycle again. RNA polymerase II with little or no phosphorylation is referred to as the hypophosphorylated or II(A) form. (Gene Ontology, GO_0070940)
Link: http://amigo.geneontology.org/amigo/term/GO:0070940
